Disease: nasopharyngeal disease
Species: Xenopus laevis
Database: Alliance of Genome Resources disease annotations
Description: Pathological processes involving the NASOPHARYNX.
Identifier: DOID:9561
Synonyms: Diseases of Nasopharynx; nasopharyngeal diseases; Nasopharynx Disease; Nasopharynx Diseases
Parent terms: is a Pharyngeal Diseases; is a upper respiratory tract disease
Child terms with annotated genes: nasopharyngitis (2); Nasopharyngeal Neoplasms (87)
Evidence codes: IEA electronic annotation

Associated genes (4):
- ccnd1.L (cyclin D1 L homeolog): implicated via orthology, IEA based on CCND1 (Hsa)
- ctps1.L (CTP synthase 1 L homeolog): marker via orthology, IEA based on CTPS1 (Hsa)
- ccnd1.S (cyclin D1 S homeolog): implicated via orthology, IEA based on CCND1 (Hsa)
- ctps1.S (CTP synthase 1 S homeolog): marker via orthology, IEA based on CTPS1 (Hsa)

Further genes annotated to more specific terms (89):
- grin2a.L (glutamate receptor, ionotropic, N-methyl D-aspartate 2A L homeolog)
- snrpg.S (small nuclear ribonucleoprotein polypeptide G S homeolog)
- kdm3a.L (lysine (K)-specific demethylase 3A L homeolog)
- calr.L (calreticulin homeolog L)
- ccnd2.S (cyclin D2 S homeolog)
- erbb3.S (erb-b2 receptor tyrosine kinase 3 S homeolog)
- erbb3.L (erb-b2 receptor tyrosine kinase 3 L homeolog)
- src.L (SRC proto-oncogene, non-receptor tyrosine kinase L homeolog)
- src.S (SRC proto-oncogene, non-receptor tyrosine kinase S homeolog)
- fosl2.L (FOS-like antigen 2 L homeolog)
- kmt2c.L (lysine methyltransferase 2C L homeolog)
- gpx1.S (glutathione peroxidase 1 S homeolog)
- cxcr4.S (C-X-C motif chemokine receptor 4 S homeolog)
- efnb2.S (ephrin B2 S homeolog)
- chrna5.L (cholinergic receptor nicotinic alpha 5 subunit L homeolog)
- vegfa.L (vascular endothelial growth factor A L homeolog)
- mst1r.L (macrophage stimulating 1 receptor L homeolog)
- fgfr4.L (fibroblast growth factor receptor 4 L homeolog)
- brca1.L (breast cancer 1 L homeolog)
- jak2.L (Janus kinase 2 (a protein tyrosine kinase) L homeolog)
- spen.S (spen family transcriptional repressor S homeolog)
- kmt2c.S (lysine methyltransferase 2C S homeolog)
- tp53.L (tumor protein p53 L homeolog)
- dab2ip.S (DAB2 interacting protein S homeolog)
- nos3.L (nitric oxide synthase 3 L homeolog)
- ccnd2.L (cyclin D2 L homeolog)
- wrap53.L (WD repeat containing, antisense to TP53 L homeolog)
- fubp1.L (far upstream element binding protein 1 L homeolog)
- efnb2.L (ephrin B2 L homeolog)
- ptch1.L (patched 1 L homeolog)
- arid1a.S (AT-rich interaction domain 1A S homeolog)
- mst1r.S (macrophage stimulating 1 receptor S homeolog)
- kdr.S (kinase insert domain receptor S homeolog)
- clptm1l.S (CLPTM1-like S homeolog)
- fubp1.S (far upstream element binding protein 1 S homeolog)
- bcl2.L (B-cell CLL/lymphoma 2 L homeolog)
- ddr2.S (discoidin domain receptor tyrosine kinase 2 S homeolog)
- bcl2.S (B-cell CLL/lymphoma 2 S homeolog)
- ppia.S (peptidylprolyl isomerase A (cyclophilin A) S homeolog)
- chrna5.S (cholinergic receptor nicotinic alpha 5 subunit S homeolog)
- snrpf.S (small nuclear ribonucleoprotein polypeptide F S homeolog)
- snrpe.L (small nuclear ribonucleoprotein polypeptide E L homeolog)
- kdm3a.S (lysine (K)-specific demethylase 3A S homeolog)
- map2k4.L (mitogen-activated protein kinase kinase 4 L homeolog)
- stat3.L (signal transducer and activator of transcription 3 gene 1 L homeolog)
- ezh2.S (enhancer of zeste 2 polycomb repressive complex 2 subunit S homeolog)
- kdr.L (kinase insert domain receptor L homeolog)
- snrpe.S (small nuclear ribonucleoprotein polypeptide E S homeolog)
- ddr2.L (discoidin domain receptor tyrosine kinase 2 L homeolog)
- ppia.L (peptidylprolyl isomerase A (cyclophilin A) L homeolog)
- vegfa.S (vascular endothelial growth factor A S homeolog)
- gpx1.L (glutathione peroxidase 1 L homeolog)
- flt1.L (fms-related tyrosine kinase 1 L homeolog)
- trpa1.S (transient receptor potential cation channel, subfamily A, member 1 S homeolog)
- arid1a.L (AT-rich interaction domain 1A L homeolog)
- atm.L (ATM serine/threonine kinase L homeolog)
- snrpd1.S (small nuclear ribonucleoprotein D1 polypeptide S homeolog)
- tert.L (telomerase reverse transcriptase L homeolog)
- tet2.L (tet methylcytosine dioxygenase 2 L homeolog)
- ddr2l.S (discoidin domain receptor tyrosine kinase 2 like S homeolog)
- rac1.L (Rac family small GTPase 1 L homeolog)
- snrpf.L (small nuclear ribonucleoprotein polypeptide F L homeolog)
- tet2.S (tet methylcytosine dioxygenase 2 S homeolog)
- cxcr4.L (C-X-C motif chemokine receptor 4 L homeolog)
- spen.L (spen family transcriptional repressor L homeolog)
- xpc.L (xeroderma pigmentosum, complementation group C L homeolog)
- snrpg.L (small nuclear ribonucleoprotein polypeptide G L homeolog)
- xrcc1.L (X-ray repair complementing defective repair in Chinese hamster cells 1 L homeolog)
- mapk14.S (mitogen-activated protein kinase 14 S homeolog)
- nos2.S (nitric oxide synthase 2 S homeolog)
- snrpd1.L (small nuclear ribonucleoprotein D1 polypeptide L homeolog)
- tp53.S (tumor protein p53 S homeolog)
- atr.L (ATR serine/threonine kinase L homeolog)
- calr.S (calreticulin homeolog S)
- gstm1.S (glutathione S-transferase mu 1 S homeolog)
- cyp2k4.4.L (cytochrome P450 family 2 subfamily k member 4 gene 4 L homeolog)
- jak2.S (Janus kinase 2 (a protein tyrosine kinase) S homeolog)
- fosl2.S (FOS-like antigen 2 S homeolog)
- ezh2.L (enhancer of zeste 2 polycomb repressive complex 2 subunit L homeolog)
- dab2ip.L (DAB2 interacting protein L homeolog)
- nos2.L (nitric oxide synthase 2 L homeolog)
- trpa1.L (transient receptor potential cation channel, subfamily A, member 1 L homeolog)
- map2k4.S (mitogen-activated protein kinase kinase 4 S homeolog)
- xrcc1.S (X-ray repair complementing defective repair in Chinese hamster cells 1 S homeolog)
- ptch1.S (patched 1 S homeolog)
- fgfr4.S (fibroblast growth factor receptor 4 S homeolog)
- rad52.S (RAD52 homolog, DNA repair protein S homeolog)
- flt1.S (fms-related tyrosine kinase 1 S homeolog)
- grin2a.S (glutamate receptor, ionotropic, N-methyl D-aspartate 2A S homeolog)
